ATP2A2 (Homo sapiens): relations recorded in MSigDB transcription factor motif sets

ATP2A2 has its expression controlled by ATP12A; CBFA2T2; CBFA2T3; E4F1; EGR2; ELK1; FOXA1; FOXD3; FOXF2; FOXI1; FOXJ1; FOXJ2; FOXO4; FOXQ1; GTF2A1; GTF2A2; JUN; MAZ; MYOD1; PAX4; PCBP1; POU2F1; RUNX1; RUNX2; SMAD4.
ATP2A2 has its expression controlled by SP1; SRY; STAT5A; STAT6; TCF3; VDR; VSX1; ZBTB18.